fragile X-associated tremor/ataxia syndrome
Homo sapiens, GenCC gene-disease validity submissions

Identifier: MONDO:0010382

Genes (1):
- FMR1 (fragile X messenger ribonucleoprotein 1): strong (x-linked, Ambry Genetics); strong (x-linked, Labcorp Genetics (formerly Invitae)) PMID:14747503 PMID:17133502; supportive (x-linked, Orphanet); definitive (x-linked, G2P)
